# t cell proliferation

Organism: Homo sapiens
Source: Harmonizome dataset GO Biological Process Annotations 2015
Set type: biological process

The expansion of a T cell population by cell division. Follows T cell activation. (Gene Ontology, GO_0042098)

Genes (44):
ABL1 BAX BTN3A1 CADM1 CCND3 CD151 CD86 CRIP3 CRTAM CTPS1 CXCL12 CXCR4 DOCK2 DOCK8 ELF4 FKBP1A FKBP1B FYN IL15 IL23A ITGAD ITGAL ITGAM ITGB2 LILRB1
MALT1 NCSTN P2RX7 PIK3CG PPP3CB PSMB10 RC3H1 RC3H2 RIPK2 RPS6 SATB1 SLC11A1 TNFRSF4 TNFSF14 TNFSF18 TNFSF4 TP53 WNT4 ZBTB32

Link: http://amigo.geneontology.org/amigo/term/GO:0042098
